Organism: Homo sapiens
Source: Gene Ontology annotations
Aspect: biological process
Further genes annotated only to more specific terms: 1453
Evidence codes: IBA biological aspect of ancestor; IDA direct assay; IEA electronic annotation; ISS sequence or structural similarity

Genes annotated directly (2):
- DNAAF11 (dynein axonemal assembly factor 11): acts upstream of or within, ISS
- ZWINT (ZW10 interacting kinetochore protein): involved in, IDA PMID:15485811; IBA

Genes annotated directly: involved in, IEA (7):
- BIN1 (bridging integrator 1)
- CRACR2A (calcium release activated channel regulator 2A)
- GRN (granulin precursor)
- RAB44 (RAB44, member RAS oncogene family)
- SLC18A1 (solute carrier family 18 member A1)
- SLC18A2 (solute carrier family 18 member A2)
- STXBP1 (syntaxin binding protein 1)

GO term: establishment of localization in cell
Any process, occurring in a cell, that localizes a substance or cellular component. This may occur via movement, tethering or selective degradation.
Identifier: GO:0051649
Synonyms: establishment of localisation in cell
Parent terms: is a establishment of localization; part of cellular localization
Child terms with annotated genes: serotonin secretion by mast cell (1); histamine secretion by mast cell (4); serotonin secretion by platelet (2); platelet degranulation (7); neurotransmitter secretion (73); synaptic vesicle exocytosis (53); iron import into cell (6); insulin secretion involved in cellular response to glucose stimulus (11); synaptic vesicle recycling (62); leukocyte degranulation (35); intracellular transport (1205); protein insertion into mitochondrial membrane (19); establishment of spindle localization (58); establishment of vesicle localization (103); establishment of centrosome localization (6); establishment of Golgi localization (8); substrate localization to autophagosome (8); protein secretion by platelet (1); synaptic vesicle lumen acidification (17); neurotransmitter loading into synaptic vesicle (7); neurotransmitter reuptake (17); somato-dendritic dopamine secretion (1); synaptic vesicle cycle (141); microtubule plus-end directed mitotic chromosome migration (1); postsynaptic neurotransmitter receptor cycle (4); presynaptic endocytosis (56); postsynaptic endocytosis (9)
